ADH5
Homo sapiens, Harmonizome dataset Pathway Commons Protein-Protein Interactions

alcohol dehydrogenase 5 (class III), chi polypeptide. This gene encodes a member of the alcohol dehydrogenase family. Members of this family metabolize a wide variety of substrates, including ethanol, retinol, other aliphatic alcohols, hydroxysteroids, and lipid peroxidation products. The encoded protein forms a homodimer. It has virtually no activity for ethanol oxidation, but exhibits high activity for oxidation of long-chain primary alcohols and for oxidation of S-hydroxymethyl-glutathione, a spontaneous adduct between formaldehyde and glutathione. This enzyme is an important component of cellular metabolism for the elimination of formaldehyde, a potent irritant and sensitizing agent that causes lacrymation, rhinitis, pharyngitis, and contact dermatitis. The human genome contains several non-transcribed pseudogenes related to this gene. [provided by RefSeq, Oct 2008] (NCBI Entrez Gene Database, 128)

Link: http://www.ncbi.nlm.nih.gov/gene/128
Set type: interacting protein
Association: protein-protein associations from low-throughput or high-throughput protein-protein interaction data
Measurement: association by data aggregation

Genes (101):
ACADM, ADNP, APP, ARID4A, ARID4B, ARID5B, ARNT, BBX, BCL11A, BCL11B, BEND3, BRMS1, BRMS1L, CDK2AP1, CDYL, CHD3, CHD4, CSNK2A1, CSNK2B, CTBP1, DNTTIP1, EHMT2, EMSY, ESD, ESRRA,
GATAD1, GATAD2A, GATAD2B, GSE1, HDAC1, HDAC2, HDIP1, HMG20A, HMG20B, IDH2, IKZF1, IKZF2, ING1, ING2, KDM1A, KDM5A, KPNA1, KPNA3, KPNA4, KPNA6, MBD2, MBD3, MIDEAS, MIER1, MIER2,
MIER3, MTA1, MTA2, MTA3, PFDN2, PFDN5, PFDN6, PHF12, PHF21A, PRDX1, PWWP2A, RB1, RBBP4, RBBP7, RCOR1, RCOR2, RCOR3, RERE, RREB1, SAP130, SAP30, SAP30L, SIN3A, SIN3B, SINHCAF,
SLC66A2, SNTA1, SUDS3, TBL1XR1, TNRC18, TP53, TP63, TP73, TRERF1, TRMT61A, UBC, VBP1, VTN, WDR5, ZBTB2, ZMYM2, ZMYM3, ZMYND8, ZNF217, ZNF512B, ZNF516, ZNF521, ZNF592, ZNF609, ZNF687,
ZNF827
